# Obstruction of pelviureteric junction

Organism: Homo sapiens
Source: DisGeNET, all sources
Class: Pathologic Function

Score 0.3 or more (2):
- TBX18 (T-box transcription factor 18)
- DSTYK (dual serine/threonine and tyrosine protein kinase)

Score 0.1 to 0.3 (12):
DHCR7, EYA1, HOXA13, RAP1A, RAP1B, SIX1, HNF1B, KDM6A, KMT2D, PIGL, SLC26A1, SIX5

UMLS: C0521619
